microRNA set: Pancreatic Serous Cystic Neoplasm
Species: Homo sapiens
Database: miEAA, HMDD precursor

microRNAs (3):
hsa-mir-155, hsa-mir-21, hsa-mir-708
